Organism: Mus musculus
Source: miEAA, miRWalk GO mature

microRNAs (6):
- mmu-miR-126a-3p
- mmu-miR-126a-5p
- mmu-miR-15a-5p
- mmu-miR-181a-5p
- mmu-miR-30e-5p
- mmu-miR-9-5p

microRNA set: GO0043249 erythrocyte maturation
